Organism: Bos taurus
Source: Gene Ontology annotations
Aspect: biological process
Evidence codes: IBA biological aspect of ancestor; ISS sequence or structural similarity

Genes annotated directly (4):
- AGMO (alkylglycerol monooxygenase): involved in, IBA
- NCEH1 (neutral cholesterol ester hydrolase 1): involved in, ISS
- LIPE (lipase E, hormone sensitive type): involved in, ISS
- TMEM86B (transmembrane protein 86B): involved in, ISS

Further genes annotated to more specific terms (7):
- GNPAT (glyceronephosphate O-acyltransferase)
- LPCAT2 (lysophosphatidylcholine acyltransferase 2)
- PAFAH1B1 (platelet activating factor acetylhydrolase 1b regulatory subunit 1)
- PEDS1 (plasmanylethanolamine desaturase 1)
- PEX7 (peroxisomal biogenesis factor 7)
- PLA2G7 (phospholipase A2 group VII)
- SELENOI (selenoprotein I)

GO term: ether lipid metabolic process
The chemical reactions and pathways involving ether lipids, lipids that contain (normally) one lipid alcohol in ether linkage to one of the carbon atoms (normally C-1) of glycerol.
Identifier: GO:0046485
Synonyms: ether lipid metabolism
Parent terms: is a lipid metabolic process
Child terms with annotated genes: ether lipid biosynthetic process (5); platelet activating factor metabolic process (3)
